Organism: Mus musculus
Source: miEAA, GO Annotations indirect mature

microRNAs (21):
mmu-miR-466k mmu-miR-466l-5p mmu-miR-466i-5p mmu-miR-1903 mmu-miR-425-5p mmu-miR-665-3p mmu-miR-1187 mmu-miR-511-3p mmu-miR-466e-5p mmu-miR-692 mmu-miR-466p-5p mmu-miR-3108-5p mmu-miR-489-3p mmu-miR-3094-5p mmu-miR-1264-3p mmu-miR-466d-5p mmu-miR-466a-5p mmu-miR-207 mmu-miR-15a-5p mmu-miR-3472 mmu-miR-1198-5p

microRNA set: iron ion import across cell outer membrane (GO:0098706)
